TBX21 (T-box transcription factor 21)
Homo sapiens, ChEA3, ReMap ChIP-seq library

Content: genes near the strongest ChIP-seq peaks of the factor, merged over experiments

Putative targets (1453):
TMSB4X, USP3, MIR3142HG, SLAMF7, TBX21, NEAT1, MIR3142, TRAF1, PTP4A2, H4C4, BHLHE40-AS1, H3C4, BHLHE40, H2AC7, H2BC7, LINC01816, STK17B, H2BC6, MIR4736, MIR612, GPR183, RAC2, COTL1, MIR142, MIR146A,
DENND3, H4C5, PDE4A, GPR15, INPP4A, TRAJ9, TRAJ12, TRAJ11, TRAJ10, TRAJ13, TRAJ14, TRAJ7, LAPTM5, H2BC5, TRAJ16, TRAJ6, LINC02332, CDC37, TNFRSF1B, MIR7846, FGR, TRAJ5, TRAJ17, SSTR3, TRAC,
TRAJ4, TRAJ3, TRAJ2, TRAJ1, TRAJ18, TRAJ19, TSPOAP1, H1-4, TRAJ20, TRAJ21, TMC6, PHF19, TMC8, IL10, AHNAK, TRAJ22, MIR6731, PRKCB, ZFP36L1, MIR4425, TRAJ23, JUNB, MIR5684, IL10RA, MIR4420,
TRAJ24, PCBP1-AS1, PIK3R5, IER2, STX10, PTPN6, TBKBP1, TNFRSF8, TRAJ25, DUSP2, CD48, MIR4530, ZFP36, MIR1181, TRAJ26, RNU7-1, MIR623, RHOH, PLEKHG2, TYROBP, C12orf57, SERPINB9P1, RMI2, MIR4513, CIITA,
TSPOAP1-AS1, BCHE, TRAJ27, C1QTNF6, TRAJ28, DUSP22, FNBP1, NLRC5, H2BC8, MIR6747, H2AC8, LINC01353, CSK, ITGB7, DLGAP1-AS5, TIFA, ALPK1, SLAMF1, BTG2-DT, BTG2, BCL3, TRAJ29, SLC38A2, SOCS1, PLD1,
HCST, IL40, NFKBID, TRAJ30, AKNA, HSH2D, IKZF1, KLHL6-AS1, CDK9, GPR68, MIR3960, SUPT4H1, CMC1, SELPLG, IZUMO4, PSTPIP1, PREX1, TRAJ31, H2AC6, MOB3A, H2BC4, VPS37B, INPP5D, SH2D3C, ASTL,
MIR200CHG, GASAL1, SEPHS2, EEF1G, TRAJ32, CD69, MIR4687, MIR200C, TRABD2A, BATF, RPL13A, AKIRIN2, TRAJ33, TRAF3, CLDND1, STIM1, MIR141, RNU6-451P, IRF1, SNORD32A, SNORD33, TSPAN14, PARP15, SNORD34, RUNX3,
SNORD35A, TRAJ34, TNFSF14, LINC02574, RGS1, MIR155, RN7SL121P, FLT3LG, MIR4632, LINC02694, ID3, TRAJ35, MKNK2, TRIM41, TMSB10, MIR4638, ANKRD44-IT1, SORL1, SMAD3, KLHL6, TRAJ36, RAB8A, RNU6-390P, MYL12B, RNU6-777P,
CCR5, CETP, SLC15A4, H3C6, MIR7850, RNU6-645P, IL2RA, TRAJ37, IL19, TRIM7, RPS11, IL2RB, CDKN1A, PRDX2, ADAM19, TRAJ38, LRRC25, RN7SL328P, PANDAR, LINC01619, LINC01686, VAMP2, SCIMP, RNU7-11P, TRAJ39,
SNORD35B, SRGN, LINC01160, BTG1, NBEAL2, CCR7, PLEK, PIK3AP1, PER1, PLEKHF2, DDIT4, CCR2, ITGB2-AS1, RNU6-563P, RNU6-522P, ADGRE5, CCDC69, TRAJ40, SCARNA12, CD70, ITGB2, DENND2D, H3C2, H2AC4, FPGS,
JARID2-AS1, SOX18, TCEA2, CIRBP, MIR8085, IRF2BP2, IRF2BPL, DDIT4-AS1, PAH, CHI3L2, THEMIS2, CYREN, ARHGAP17, MIR3188, TRAJ41, ASCL1, LINC02288, CTSC, TAGAP, MIR4453, MIR4453HG, FBXW7, CD44, SSBP4, TFEB,
TRAJ42, JUND, ZBTB7A, MIR4645, RNU6-710P, H4C2, EOMES, H2BC12, ZNF775, RASA3, H2AC12, MIR150, RNU6-497P, TRAJ43, MIR3143, LINC01629, GLCCI1, LINC01962, SNORD118, H1-3, PIM1, CTSW, NCOA3, CCDC12, H2BC3,
EFEMP2, H4C9, JARID2, MIR6737, H3C3, TRAJ44, SLC9A8, IFNGR1, H4C12, RNU6-919P, MYL12A, ANKRD44, H2AC14, H2BC14, CRTC2, MIR155HG, GNGT2, H4C11, CCDC88C, TNP2, LINC02084, TRAJ45, H3C10, ABI3, TMEM107,
RN7SL2, PDCD4, GPR55, FIBP, TRAJ46, MBNL1-AS1, REPIN1, AHDC1, HERPUD1, KLF2, ARHGAP45, PDCD4-AS1, CREB3L4, CYTH4, ARHGEF1, TRAJ47, TTC39C-AS1, DUSP10, H2AC13, PHB2, H2BC13, FCER2, SLC39A1, CXCR4, EMG1,
NINJ2, ITGAL, CCDC85B, CDKN1B, MIR1469, RHOG, TMEM91, LCP2, CD79A, H2BC15, CDC42SE2, DNMT1, S1PR2, RNU6-487P, E2F2, MIR3615, NHERF1, MAP3K5, LRFN3, H2AC15, PCBP1, FAM53B-AS1, MBNL1, DENND4A, TMEM131L,
H2AC11, IRF4, RNU6-194P, TNFRSF13B, MIR4322, SMIM14, ZEB2-AS1, PARP9, RNASEH2A, H4C6, RGS16, H2BC11, H4C1, ZNF395, ADGRG1, RARA, ABHD17A, MIR1827, LYST, ITPKB-IT1, DTX3L, CHIT1, RPS6KB2-AS1, CLECL1, MIR21,
H3C11, MRPL4, MIR6813, TRAJ48, ENO3, MIR195, MIR497, SERPINB9, DEXI, RN7SL466P, BACC1, MIDN, CIRBP-AS1, TCF7, CFLAR, H4C13, DNASE1L3, H1-5, PFN1, STK10, GPR18, PTPRCAP, H1-2, CCND2, MAZ,
FCMR, CD274, SH2B3, SOCS3, MIR4505, H3C1, MED29, MIR3189, CRTAM, MIR497HG, LINC02541, PAF1, INAVA, EZR-AS1, S1PR1, RNF44, TRAJ49, BORCS6, TGFB1, GPR107, CLEC16A, ANXA2R, PPAN-P2RY11, IL7R, PPAN,
RAB11FIP1, RAPGEF1, TNIP1, H2AC16, ANGPTL6, PRM3, STAT1, CYTH1, MIR6855, CCM2, EZR, ATN1, LINC01841, TBC1D2B, ZFP36L2, SH2D7, RPS6KB2, SNORD105, XCL2, IFI6, STEAP2-AS1, LINC01547, IL21R, RNASEK-C17orf49, RN7SKP193,
SLX9, LINC01126, RNU6-586P, CFL1, MGAT1, ZNF580, NR2F2-AS1, TRAJ50, TRAPPC5, RNASEK, ZNF581, LINC02455, ALOX12-AS1, EGOT, NEDD9, SEMA4D, CCND2-AS1, SLC2A1-DT, EHD1, STIM2, RNU6-535P, SNORD105B, TNFRSF10A, VASP, LSM4,
LBH, BCL6B, SLC2A1, LRRC8C, LRRC8C-DT, IL4, MIR4492, MIR6088, PRRT2, FCGRT, ST3GAL1, LYN, RN7SL174P, RGS19, RAB44, CDHR2, P2RY11, MARCHF9, APOLD1, MIR5188, JTB, TH2LCRR, FFAR2, CCDC106, GNPTAB,
TUBA4B, BMF-AS1, OPRL1, CDK4, CTDSP1, UBC, NR2F2, MIR6797, GM2A, MIR5196, GLB1L, STK16, ZC3HAV1, TCTN1, TIPARP, PRM2, MIR4750, C20orf204, CHD2, RNA5SP369, TIPARP-AS1, H3C12, H2AC17, H1-6, SNHG15,
MIR6883, ITPKB-AS1, H2BC17, CHASERR, MIR3175, ILDR1, ARL6IP5, SLC3A2, SCAMP4, SNHG1, H4C7, CCDC9, RN7SL356P, ADAT3, SNORD25, H1-1, ABCA7, SNORD26, LMNB1-DT, LMNB1, RHOF, SNORD27, RTN2, SLC25A11, SNORD28,
TNFRSF13C, MDS2, CD86, PPP1CA, TUT1, RAB9A, MIR4639, DCTPP1, RNA5SP338, SNORD30, CORO1B, TRAJ52, MSC, RNF167, RN7SL387P, CCDC97, MDM4, SNORD22, PTPRJ-AS1, ITGAX, SNORA9, LINC01089, TNFSF9, CCR6, GRAP2,
SASH3, MIR548C, IQCN, MIR6090, LINC01825, LIMD2, SMG9, PCED1B-AS1, CD72, CBX3, SNORD96A, SETD1B, B4GALT1-AS1, MIR192, ZNF784, ARF6, LASP1, RN7SL649P, ITPRIPL1, MIR194-2, B4GALT1, SIT1, KLF6, HNRNPA2B1, AMN1,
DENND4B, CARNS1, RN7SL236P, UBA3, MZF1-AS1, PIH1D1, ERF, UBE2M, PPM1N, SNORD95, BBC3, HNRNPL, MUS81, RN7SL116P, PLXNC1, PAGR1, SKAP1, FFAR1, HSP90AB1, ALDH16A1, OGDH, PRKCQ, H3C7, RN7SL363P, PRKCQ-AS1,
DOCK2, NEURL4, H4C3, NR1D1, MIR26B, MIR378I, KCNC3, SMIM20, NAALADL2-AS2, ERCC1, VEZF1, PRM1, EFCAB9, SEL1L3, NABP1, CIB3, GSK3A, CMKLR1, MIR548AC, BCL11B, PTPRC, DUSP12, PTTG1, APBB1IP, ADAMTSL4-AS1,
CIC, CHMP2A, WDR74, RNU2-2, ACAP1, MAFF, MATN1, SPN, MIR4647, PPTC7, CHD9, RAB35, ITPKB, SLU7, TNIK, H2BC9, GFI1, FAM174C, RPS16, YES1, RN7SL600P, RNU7-45P, JAML, KIF22, PMAIP1,
TBC1D10C, LINC01730, SUPT5H, RNU7-26P, RARG, MCEMP1, RNU6-1183P, FASLG, MAPK13, MIAT, SNORD3J, TNFAIP3, ATXN1, MIR4462, DRAM1, MAN1A1, MIR194-2HG, NOD2, SEPTIN6, RN7SL473P, IL23R, RN7SL684P, VAV1, UBALD2, MCL1,
PLCG2, PGS1, KCNN4, RNU6-157P, MYLIP, ID2-AS1, BIRC3, RNU6-949P, LINC02426, GRK2, CYFIP2, RNU6-450P, CIMAP1B, USP48, IL13, LMAN1L, ORAI1, MIR661, TRAJ53, FAM9C, CDC42BPG, RNU6-927P, UPK2, DBP, SLC35B2,
AGAP2, LINC02090, ATP5F1D, SH2D3A, NFKBIZ, CD22, NCALD, ZEB2, BCL9L, RN7SL3, TYMP, ITPRIP, RPL18, GPR25, PLA2G6, TPCN1, RNU6-752P, ZNF318, SPHK2, DRC10, LKAAEAR1, MIR5680, RNU6-1149P, NOL3, CCDC107,
HDLBP, FOSB, TRAJ54, PIK3R6, GPR19, RBM38, CXCR5, CNN2, EDEM1, SEPTIN2, MIR1537, NKG7, ID2, FLNA, CD58, NUMB, PLGRKT, BCL6, AKT1S1, PNKP, SMG6-IT1, LINC02205, OXSM, MCTP2, TMEM268,
TAPBPL, LTB, TBC1D17, CD27-AS1, NACC1, MIR3190, RN7SL491P, HCK, RNA5SP301, MIR4466, TNF, MVP, MAST3, RNU7-181P, HASPIN, LINC01063, B9D2, FOSL1, CD300A, NEMF, RNU6-176P, MZF1, HSF4, MIR6807, FAM167A,
HNRNPF, PRRX1, RITA1, SPEN, DDX54, FFAR3, DARS1, RASGRP1, KEAP1, FAM3C, RNU6-952P, ARID1B, IL12RB1, NAPSA, MAP3K8, MEF2D, DDX39A, JHY, EHBP1L1, PAG1, RACK1, GTF2I, NLRP3, LINC01252, TRMT1,
ZBTB7B, RNA5SP482, MYO1G, FCRLB, BLK, ICAM1, MIR5194, SPRY2, LGMN, CD80, DARS1-AS1, FRMD8, STK40, POLR2E, MICAL1, TTC39C, RNPEPL1, SMAD7, ARID3A, RAB13, LST1, CFAP69, KMT2B, TSPAN12, RN7SL123P,
RNA5SP492, NR1H2, S1PR5, TET3, ERMP1, EMD, IFNGR2, TMEM119, AURKB, CLDND2, RNU2-60P, NCAPH, FAM89B, MREG, GPCPD1, EGLN3-AS1, NFATC3, ANKMY1, MACC1, ZNF652, SIPA1L3, EFHD2, SLC16A13, EIF3G, CD37,
SARAF, F2R, NGLY1, RNU7-60P, ADPRH, TRADD, SYNGR2, LTA, ARHGAP18, SIRPG, MIATNB, FLOT2, RNA5SP474, BCL2, RASSF3, MIR4668, CD53, H3C8, FOXN2, PDCD1LG2, FBXL8, H2BC10, FCHO1, SACK1E, RNA5SP104,
IKBKE, MAPKAPK2, TRAF4, NRROS, TRAJ56, WDR87, CD27, MIR6774, PIGX, NANOS3, MIR6769B, SCO2, PLCG1-AS1, RN7SKP241, ACTR3, KIAA2013, RNU5E-4P, RN7SL288P, LINC01585, NCOA7, HNF1B, ANKRD13D, ORAI2, RHBDF2, DTX1,
HVCN1, ZNF217, SNORD17, ZNRD2, MSL1, ZNRD2-DT, TICAM1, SNORA1B, SP110, PIP4K2A, CASP8, LY9, H4C8, MIR4258, MGME1, SNX5, FLAD1, AP3M2, TRAJ57, FYN, CABP4, CKS1B, SPON2, ATP8A1, ARID5A,
ETFB, GDF15, EEF1A1, SHC1, SLC25A19, USP34, PLCG1, FOSL2, CACNA2D1, GPR152, C3orf18, RNU5E-1, ATF5, SREBF2, PHOSPHO1, ISCU, ISG20, ENTHD1, SART3, TRIM28, NPIPB2, CYP27B1, IRF8, GPS2, SNX29,
KLF16, JAKMIP1, DHRS13, RNU1-15P, MIR6821, MSC-AS1, SRSF1, APOBEC3H, TMEM123, OTULIN, LENEP, DNAJB14, JAKMIP1-DT, MIR548H2, TMEM230, PIM2, MTA2, PTAFR, RN7SL525P, IL6R-AS1, IL27RA, LINC00847, RNU7-80P, IL4I1, CAMK4,
IER5, H2AZ1, ACTN4, KCNQ5-IT1, NEK7, RN7SL28P, LINC00324, ANKRD13A, SERPINB1, LEPROTL1, PRDM1, BMF, CD38, RNF213, PBX4, NUP62, P2RX5, WNK1, CTBP1-AS, MBP, HEMK1, RILPL2, PHEX, RLN3, P2RX5-TAX1BP3,
ZNF668, ZNF646, PIM3, RNU6-307P, AP5S1, GIT2, TANK, LINC01366, IL6R, AFF1, HIVEP2, SLC11A1, VAMP1, CHMP7, RAP1B, RCBTB2, TRAJ58, PRR7, HEIH, IER3-AS1, SLC25A45, GP1BA, FLOT1, CBARP, LIM2,
IER3, TMEM140, TMEM212, CENPM, ARHGAP22, MIR6771, RPS19, ACP5, FERMT3, SCAANT1, MIR6509, PDXP, RNA5SP127, PRRC2B, PIGR, RN7SL709P, ZG16, RIPK2, CDK17, RNU6-128P, IL1R1, CCR9, MIR1282, FSBP, IL12RB2,
TNFRSF17, RNU6-2, BLNK, MIR6728, DIPK1A, MAP4K4, TMBIM1, GPR132, RNU6-454P, RESF1, NEMP2, KISS1R, TSPAN31, CLTC, PHACTR2, SEMA4A, DLGAP1-AS2, RPL10, SLC20A1, SH3KBP1, CSAD, SLC30A1, RNU4-49P, SHISA8, ANKZF1,
ATG9A, KCNQ5, MIR1199, DUSP28, SYTL3, RN7SL353P, LCK, SNX20, MOB1A, CPOX, INAFM1, HYPK, RNU6-178P, PLP2, ARHGAP10, MIR6750, TMEM259, TLE3, ZNF740, PRR7-AS1, MISP3, NCR3, TASOR, RN7SL513P, LINC00996,
SH3BP5, TUBB, IFITM3, RAB8B, GATA3, LINC02397, LSM10, LINC00892, MALT1, ARAP2, LINC01588, PRF1, RNU4ATAC15P, GNA15, CX3CR1, GATA3-AS1, CACYBP, SIPA1, SPAG7, MXI1, MAGIX, RHOQ, S1PR4, EEF1AKMT3, ZBTB32,
TLCD1, YWHAZ, RBM17, TRAJ59, H4C16, MEPCE, ELK1, ZCWPW1, DGUOK-AS1, PPP1R9B, MARS1, RFX1, PBXIP1, ERAP2, IDI1, HFE, LRCH1, RIC1, ATP6V1E2, WDR37, GLI1, KSR1, PTPN14, RNU6-970P, CD83,
CAPZB, C19orf84, SYNE2, RN7SL688P, LINC01531, F12, RPS27, H2AJ, ENO2, FURIN, SLC6A16, MIR222HG, PYGO2, CDKN2D, MKLN1, LINC-PINT, RNU6-959P, DAD1, CYB5D1, SLC71A1, RNU7-61P, RNU7-14P, KRI1, DEDD2, MIR181A1HG,
MIR4690, ZNF526, TMEM88, LPAR2, UCP2, VOPP1, RNVU1-32, NFKBIE, PIK3CD-AS1, RN7SL385P, SERINC4, PHLDA1, ZNF594, CDC6, SNRNP200, LRP12, CXCR3, PLEKHF1, U2AF2, EPC1, POFUT4, PIK3CD, MATCAP1, RNU6-189P, CYRIB,
STX5, MDC1, TYK2, RNA5SP165, CHST12, TBC1D22A, CBX7, RNU6-230P, EIF1, BTBD19, SLC1A5, GPR42, ENO1-AS1, ZBTB45, DYNLT4, PARP14, TRAJ61, BRD2, METTL1, RN7SL200P, HLA-DMA, PIK3CD-AS2, SLC17A7, CD40LG, ZNF865,
MIR568, KLHDC7B, MYO9B, KCNA2, LINC01094, ZFPM2, RNU6-1238P, N4BP1, MYH9, HAUS8, TUBB4A, MIR6729, DEF6, MAP2K1, NUDT22, TRPT1, IRF2BP1, RN7SL278P, ADA, PXK, TIPIN, NEK8, FCHSD2, NAA15, ENO1,
RNF180, PLOD1, PPP1R35, MIR4659A, LINC01058, MIR181C, MEF2C-AS1, DYNLT1, CAPN10-DT, DNAJC4, MIR181D, XBP1, CAPN10, RN7SL692P, MAP7D1, NDUFC1, TRAPPC3, MIR640, RFTN1, R3HDM4, TRIM8, MIR4427, C19orf67, LINC01348, RN7SL561P,
SLC35A2, DDHD1, EIF4A1, RNU7-54P, SLC15A3, TMEM109, RNU5B-4P, NR3C1, EPS15, RIPOR2, RINL, MIR6864, SRP14-DT, ARHGAP31, FAM167B, TMEM132A, ARHGAP26-IT1, PTPRG, ADGRG5, RCSD1, TLR10, SGPP1, GADD45B, ST8SIA4, MTMR9,
SGCA, RN7SKP9, SRP14, PMVK, KLF10, PLAC8, PLK3, PPP4C, ANKRD11, SAMD1, ROM1, PISD, ZNF609, MIDEAS, ALDOA, CD226, SPACA4, SAMSN1-AS1, MIR4751, SPG7, RNU6-61P, EML3, LAG3, MIR6881, MIR6865,
IKBKE-AS1, RFFL, CA11, PIK3C2B, SPRED2, TRAF3IP3, NSMCE1, ARHGDIB, LGALS1, NFKBIA, SERTAD1, SIMALR, HAPSTR1, TMEM134, SNORA48, SENP3-EIF4A1, RNU7-116P, LINC00184, ITPR2, MLF2, LINC01967, CLEC17A, MALAT1, SNORA70, PNRC2,
SENP3, RETN, ZNF683, QPRT, RN7SL337P, RNA5SP95, ZBTB24, DLGAP1-AS1, ARL4C, INTS5, RPL23, BIRC2, MTHFD2, GIMAP8, CPEB4, RNU1-109P, RN7SL153P, TRMT112, PRDX5, REL-DT, LINC02354, PDE8A, DUSP5, TPM4, SLFN12L,
HSPBP1, DNAJC18, SGMS1-AS1, RNU6-1224P, REL, HBS1L, ECE1, CFP, VPS37C, SGMS1, PTMS, VEGFB, ATP5F1B, MIR619, RN7SL842P, AP1M2, MARCKSL1, SNORD59A, UPK3A, CCDC102A, MIR4489, MIR4698, FBXL19, ATF7IP, SNORA80C,
S100A6, KCMF1, CHCHD1
